HSPB2-C11orf52 (Homo sapiens): relations recorded in curated interaction databases

HSPB2-C11orf52 interacts with A1CF (BioGRID) [PMID 32296183]; BAG3 (BioGRID) [PMID 32296183]; BEX2 (BioGRID) [PMID 32296183]; BICRAL (BioGRID) [PMID 32296183]; CEP19 (BioGRID) [PMID 32296183]; ENKD1 (BioGRID) [PMID 32296183]; HOXB9 (BioGRID) [PMID 32296183]; KANK2 (BioGRID) [PMID 32296183]; LMO1 (BioGRID) [PMID 32296183]; LMO3 (BioGRID) [PMID 32296183]; MISP (BioGRID) [PMID 32296183]; PATZ1 (BioGRID) [PMID 32296183]; POGZ (BioGRID) [PMID 32296183]; PRR35 (BioGRID) [PMID 32296183]; RFPL3 (BioGRID) [PMID 32296183]; SNX18 (BioGRID) [PMID 32296183]; TLX3 (BioGRID) [PMID 32296183]; VEZF1 (BioGRID) [PMID 32296183]; WWOX (BioGRID) [PMID 32296183]; YPEL3 (BioGRID) [PMID 32296183].